Organism: Rattus norvegicus
Source: Rat Genome Database disease ontology annotations
Evidence codes: ISO sequence orthology; ISS sequence or structural similarity

Genes annotated directly (1):
- Cryba1 (crystallin, beta A1): ISO from CTD; ISO from OMIM; ISO PMID:10585769; 2 more

Disease: cataract 10 multiple types
A cataract that has material basis in heterozygous mutation in the CRYBA1 gene on chromosome 17q11.
Identifier: DOID:0110258
Synonyms: CRYBA1-RELATED DISORDER; CTRCT10
Parent terms: is a autosomal dominant disease; is a cataract
